# nucleoside transport

Organism: Drosophila melanogaster
Source: Gene Ontology annotations
Aspect: biological process
Evidence codes: IEA electronic annotation; ISS sequence or structural similarity

The directed movement of a nucleoside, a nucleobase linked to either beta-D-ribofuranose (ribonucleoside) or 2-deoxy-beta-D-ribofuranose, (a deoxyribonucleotide), into, out of or within a cell, or between cells, by means of some agent such as a transporter or pore.

Genes annotated directly (3):
- Ent1 (Equilibrative nucleoside transporter 1): involved in, IEA; ISS PMID:12384580
- Ent2 (Equilibrative nucleoside transporter 2): involved in, IEA; ISS PMID:12384580
- Ent3 (Equilibrative nucleoside transporter 3): involved in, IEA; ISS PMID:12384580

Further genes annotated to more specific terms (3):
Mpv17 CNT2 CNT1

Identifier: GO:0015858
Parent terms: is a nucleobase-containing compound transport; is a carbohydrate derivative transport
Child terms with annotated genes: pyrimidine nucleoside transport (1); nucleoside transmembrane transport (6)
